GGGGGCA
Mus musculus, miEAA, miRBase Seed family mature

microRNAs (2):
mmu-miR-6897-5p mmu-miR-328-5p
